# optic cup morphogenesis involved in camera-type eye development

Organism: Danio rerio
Source: Gene Ontology annotations
Aspect: biological process
Evidence codes: IGI genetic interaction; IMP mutant phenotype

The invagination of the optic vesicle to form two-walled indentations, the optic cups, that will go on to form the retina. This process begins with the optic vesicle becoming a two-walled structure and its subsequent shape changes. It does not include the fate commitment of cells to become the pigmented retina and the neural retina. An example of this process is found in Mus musculus.

Genes annotated directly (4):
- lmx1bb (LIM homeobox transcription factor 1, beta b): acts upstream of or within, IGI with ZFIN:ZDB-MRPHLNO-091218-7, ZFIN:ZDB-MRPHLNO-100629-3 PMID:19500562
- mab21l2 (mab-21-like 2): acts upstream of or within, IMP PMID:32930361
- plxna1a (plexin A1a): acts upstream of or within, IMP PMID:33811086
- sema6ca (sema domain, transmembrane domain (TM), and cytoplasmic domain, (semaphorin) 6Ca): acts upstream of or within, IMP PMID:33811086

Further genes annotated to more specific terms (16):
- adamts16 (ADAM metallopeptidase with thrombospondin type 1 motif, 16)
- afap1l2 (actin filament associated protein 1 like 2)
- fat1a (FAT atypical cadherin 1a)
- fgf8a (fibroblast growth factor 8a)
- foxc1a (forkhead box C1a)
- mib1 (MIB E3 ubiquitin protein ligase 1)
- nid2a (nidogen 2a (osteonidogen))
- phactr4a (phosphatase and actin regulator 4a)
- phactr4b (phosphatase and actin regulator 4b)
- pitx2 (paired-like homeodomain 2)
- ptch2 (patched 2)
- sfrp1a (secreted frizzled-related protein 1a)
- tfec (transcription factor EC)
- tln1 (talin 1)
- vax1 (ventral anterior homeobox 1)
- vax2 (ventral anterior homeobox 2)

Identifier: GO:0002072
Synonyms: optic cup morphogenesis involved in camera-style eye development
Parent terms: is a morphogenesis of embryonic epithelium; part of embryonic camera-type eye formation
Child terms with annotated genes: optic cup formation involved in camera-type eye development (1); closure of optic fissure (17)
